Organism: Homo sapiens
Source: Harmonizome dataset HMDB Metabolites of Enzymes
Set type: metabolite
Association: protein-metabolite associations by manual literature curation
Measurement: association by literature curation

Genes (34):
SLC27A1, PNLIPRP1, MOGAT2, DGAT1, MOGAT1, APOC3, APOA5, APOE, APOA1, CPT2, CD36, DGAT2, APOB, P4HB, LIPA, PLB1, CPT1B, PNLIPRP2, PNLIP, CETP, LIPE, CPT1A, MOGAT3, LIPC, CES1,
MTTP, APOA4, CEL, LIPG, LIPF, MGLL, LPL, PNPLA3, PNPLA4

Set: TG(22:0/22:6(4Z,7Z,10Z,13Z,16Z,19Z)/22:5(4Z,7Z,10Z,13Z,16Z))
Link: http://www.hmdb.ca/metabolites/HMDB46973
